Set: ZNF644 human tf ARCHS4 coexpression
Species: Homo sapiens
Database: Enrichr library ARCHS4 TFs Coexp
Set type: genes whose expression correlates most with the named gene across public RNA-seq samples
Resource: http://amp.pharm.mssm.edu/archs4

Genes (299):
AASDHPPT, ABI2, AC004980.10, AC005086.3, AC009362.2, AFDN, AKAP9, ALG1L2, AMN1, ANKRD12, ANKRD36, ANKRD36B, AP001052.1, APC, ARB2A, ARG2, ARHGEF7, ARMCX7P, ASH1L, ATAD1, ATRX, BCLAF1, BEST2, BPTF, BRD8,
BRWD1, BTF3L4, C3orf70, CACUL1, CALM2, CBX5, CC2D1A, CCDC126, CCDC138, CCDC66, CCDC90B, CCND2, CCZ1, CENPS, CEP170, CNOT7, CNTNAP2, CPEB3, CPLANE1, CREB1, CRMP1, CROCCP3, CSNK1G3, CTB-95D12.1, CTC-425K20.1,
CTC-444N24.9, CTC-479C5.11, CTD-3018O17.5, CXADR, CXXC4, DCLRE1C, DCUN1D1, DDX46, DNTTIP2, DPF1, DPYSL2, DPYSL3, DPYSL4, EIF4E, ELOVL4, ENAH, EPHA5, ERCC4, ESCO1, ETNK1, FAAH, FAIM, FAM117B, FAM133B, FAM222B,
FBXL2, FGD4, FGF9, FGFR1OP2, FIMP1, FNBP1L, FRYL, FUBP1, G2E3, GAP43, GNG4, GPANK1, GPCPD1, GPR135, GPR19, GTF2A2, H3-3A, HDAC2, HELLS, HERC2P3, HNRNPR, HP1BP3, HSF2, HSPD1P3, HTRA2,
ICE2, IFT81, IGHVII-28-2, IGKV1D-17, ITSN1, JAKMIP2, KANSL1L, KAT6B, KIAA1586, KLHL7, KRABD5, L1CAM, LCOR, LCORL, LDHAL6CP, LIN7C, LL0XNC01-116E7.1, LRP6, LRRC40, LRRC49, LSAMP, MAGI1, MAGI3, MAP1B, MAP2K4,
MBD5, METTL6, MIB1, MLLT11, MLYCD, MMS22L, MORF4L1, MOSPD2, MRE11, MRPL42, MSANTD3-TMEFF1, MTCO1P14, MTCP1, MTMR9, MVK, MYO6, N4BP2, NAA25, NBEA, NCKAP5, NDUFAF1, NEK5, NIPBL, NPRL2, NSD3,
NUDT1, OR13E1P, OSBPL9, PABPC1L2B, PACRGL, PAPOLA, PCGF2, PDZRN3, PET117, PEX1, PEX2, PFN2, PGAP1, PHF6, PHIP, PIANP, PIAS2, PITPNB, PMS1, POLR1B, POLR1G, PPIG, PPIL4, PPM1G, PPP1R9A,
PSMB1, PTBP2, PURG, PXYLP1, RANBP2, RBBP4, RCHY1, REV3L, RGS12, RGS17, RIF1, RIMKLB, RIT2, RLF, RNF2, RO60, RP11-157D18.2, RP11-230C9.1, RP11-254A17.1, RP11-255B23.1, RP11-340I6.5, RP11-345P4.6, RP11-384C12.1, RP11-420J11.1, RP11-504P24.3,
RP11-62J1.3, RP11-734J24.1, RP11-762H8.2, RP11-82O19.2, RP3-403A15.5, RP5-1174J21.1, RPF2, RPL31P41, RPL31P61, RPS16P8, RTF1, RUFY2, RUNX1T1, SAMD12, SCFD1, SCN7A, SERF1B, SESTD1, SF3B5, SFXN2, SKIDA1, SLC26A10P, SLC5A2, SLC6A1, SMARCA5,
SMARCAD1, SMC3, SMPD4P1, SNRPE, SNX32, SRGAP1, SRP9, SRPK2P1, SRSF12, SRSF3, SRSF6, STMN1, SUGT1, TARBP1, TCEAL2, TCF4, TEKT3, TET1, TFAP2B, TIA1, TIMM22, TLCD3B, TMEM167A, TMSB15A, TNRC6C,
TPSG1, TPT1P6, TTC3, TUBA1A, TULP4, UBALD1, UBE2V2, UBE3A, UBTFL11, UGP2, USF3, USP33, USP47, UTY, VBP1, VMA21, WDR17, WTAP, XAGE5, YWHAQ, YWHAQP5, ZBTB38, ZFP30, ZFP82, ZFP91-CNTF,
ZNF138, ZNF195, ZNF253, ZNF286A, ZNF286B, ZNF292, ZNF30, ZNF35, ZNF451, ZNF460, ZNF480, ZNF587B, ZNF621, ZNF626, ZNF678, ZNF681, ZNF714, ZNF767P, ZNF770, ZNF814, ZNF84, ZNF853, ZNF91, ZRANB1
